GO term: negative regulation of leukocyte apoptotic process
Species: Sus scrofa
Database: Gene Ontology annotations
Description: Any process that stops, prevents, or reduces the frequency, rate or extent of leukocyte apoptotic process.
Identifier: GO:2000107
Parent terms: is a negative regulation of apoptotic process; is a regulation of leukocyte apoptotic process
Regulates: negatively regulates leukocyte apoptotic process
Child terms with annotated genes: negative regulation of lymphocyte apoptotic process (9); negative regulation of macrophage apoptotic process (1); negative regulation of dendritic cell apoptotic process (4)
Aspect: biological process
Evidence codes: IEA electronic annotation

Genes annotated directly (2):
- HCLS1 (hematopoietic cell-specific Lyn substrate 1): involved in, IEA
- MERTK (MER proto-oncogene, tyrosine kinase): involved in, IEA

Further genes annotated to more specific terms (14):
ARG2 AURKB AXL CCL19 CD74 CXCL12 GAS6 IRS2 MIF PRKCQ PTCRA SELENOS ST3GAL1 TSC22D3
